Organism: Arabidopsis thaliana
Source: Gene Ontology annotations
Aspect: cellular component
Evidence codes: IEA electronic annotation

Genes annotated directly (1):
- AT2G30350 (Excinuclease ABC, C subunit, N-terminal): part of, IEA

GO term: Slx1-Slx4 complex
A heterodimeric protein complex that possesses an endonuclease activity that specifically cleaves certain types of branched DNA structures; because such structures often form during the replication ribosomal DNA (rDNA) repeats, the complex plays a role in the maintenance of rDNA. The subunits are known as Slx1 and Slx 4 in budding and fission yeasts, and are conserved in eukaryotes.
Identifier: GO:0033557
Parent terms: is a nuclear protein-containing complex; part of nuclear chromosome
